Organism: Homo sapiens
Source: Harmonizome dataset GO Biological Process Annotations 2023
Set type: biological process
Association: gene-biological process associations from curated gene annotations
Measurement: association by literature curation

Genes (48):
AKNA, AMELX, BMP2, BMP7, CTNNB1, CUL7, DDX17, DDX5, DLG5, EOMES, FGFR1, FOXF2, GSK3B, HEY1, HEY2, HEYL, HGF, HIF1A, HMGA2, HNRNPAB, IGF1, LEF1, LIMS1, LOXL2, LOXL3,
NOG, NOTCH1, NOTCH4, OLFM1, RBPJ, ROCK1, ROCK2, S100A4, SACK1D, SLC39A10, SMAD4, SNAI1, SNAI2, SOX9, TASOR, TBX3, TGFB1, TGFB2, TGFBR1, TGFBR3, TRIM28, WNT4, WNT5A

Set: epithelial to mesenchymal transition
A transition where an epithelial cell loses apical/basolateral polarity, severs intercellular adhesive junctions, degrades basement membrane components and becomes a migratory mesenchymal cell. (Gene Ontology, GO_0001837)
Link: http://amigo.geneontology.org/amigo/term/GO_0001837
